Gene set: Microcytic hypochromic anemia (disorder)
Species: Homo sapiens
Database: Enrichr library DisGeNET
Set type: genes associated with a disease
Resource: https://www.disgenet.org

Genes (20):
- ABCB7 (ATP binding cassette subfamily B member 7)
- ALAS2 (5'-aminolevulinate synthase 2)
- ATRX (ATRX chromatin remodeler)
- CHMP2B (charged multivesicular body protein 2B)
- CP (ceruloplasmin)
- DMRT1 (doublesex and mab-3 related transcription factor 1)
- ENTPD1 (ectonucleoside triphosphate diphosphohydrolase 1)
- HBA1 (hemoglobin subunit alpha 1)
- HBA2 (hemoglobin subunit alpha 2)
- HBB (hemoglobin subunit beta)
- HBB-LCR
- IRX5 (iroquois homeobox 5)
- KLF1 (KLF transcription factor 1)
- LPIN2 (lipin 2)
- SHPK (sedoheptulokinase)
- SLC11A2 (solute carrier family 11 member 2)
- STEAP3 (STEAP3 metalloreductase)
- TF (transferrin)
- TMPRSS6 (transmembrane serine protease 6)
- TRNT1 (tRNA nucleotidyl transferase 1)
